# ICD10:D47

Organism: Homo sapiens
Source: DISEASES (Jensen lab), knowledge channel; confidence from 1 to 5

Genes annotated directly (2):
- SAA2 (serum amyloid A2): confidence 3, AmyCo
- SAA1 (serum amyloid A1): confidence 3, AmyCo

Genes annotated directly: confidence 5, MedlinePlus (7):
THPO, ORAI1, JAK2, TET2, STIM1, MPL, CALR
